Organism: Homo sapiens
Source: Harmonizome dataset GeneRIF Biological Term Annotations
Set type: biological term
Association: gene-biological term associations from literature-supported statements describing functions of genes
Measurement: association by literature curation

Genes (328):
ABCB1 ABCC10 ACACB ACE2 ADAMTS1 ADAMTS13 ADCYAP1 ADD1 ADIPOQ ADM ADORA1 ADRB2 AGER AGT AGTR1 AGTR2 AGTRAP AIFM1 AKT1 AKT2 ALB AMBP ANG APOA1 APOA4
APP ARF6 ARHGEF2 ASGR1 ASGR2 ATP1A1 ATP6V0A4 ATP6V1B1 AVP AXL BAG4 BAX BCL2 BDNF BIRC5 BIRC7 BMP7 BSG C3AR1 C5 CASP12 CASP3 CASP4 CCL2 CCL5
CCN2 CD151 CD209 CD274 CD2AP CD3E CD40 CD40LG CD44 CD63 CD80 CD86 CDC42 CDH1 CDH13 CDH2 CDKN1A CEACAM1 CFH CFP CHMP2A CHMP3 CHRM3 CKAP4 CLDN16
CLDN19 CLU COL18A1 COMMD5 CORIN CREB1 CRP CRYAB CSF1 CST3 CTNNB1 CTSE CUBN CX3CL1 CXCL10 CXCL16 CXCL9 CXCR3 CYLD DCN DGKA DOK7 DUSP2 EGFR EGR1
EHD1 EHD3 EHHADH EPHX2 ERBB2 EXOC5 F2RL1 FABP1 FGF2 FGF23 FGFBP1 FLT4 FN1 FXYD2 GAPDH GCGR GHRL GLUD1 GREM1 GRIN2B GSK3B GSTP1 HAS2 HAVCR1 HCRT
HGF HIF1A HMOX1 HNF1B HNF4A HPSE HSPB1 HYOU1 ICOSLG ID1 IGF1R IGK IL18 IL1B IL6 IL6R IL6ST ILK ITGA3 ITGB3 JADE1 JAG1 KAT7 KCNA10 KDR
KHK KL KLK1 KNG1 KRT7 L1CAM LCN2 LRPAP1 LRRK2 MAP3K14 MAP3K7 MAPK1 MAPK14 MAPK3 MAPK8 MCAM MDK MERTK MGMT MICALL1 MIR192 MIR21 MIR24-1 MIR24-2 MIR34A
MMP1 MMP14 MMP2 MMP7 MMP9 MSLN MT-TL1 MT1A MT3 MTDH MTOR MX1 MYC NAMPT NEWENTRY NFKB1 NLRP3 NOS3 NOTCH1 NOTCH4 NR1H3 NR3C2 NT5E NTN1 NTN4
NUP88 ORAI1 OSM PACSIN2 PARP1 PAX2 PAX8 PDIA2 PECAM1 PGAM1 PHEX PHLDA1 PKD1 PKD2 PLA2G4A PLAU PLEC POU5F1 PPARG PRKCA PRKCB PRKCD PRKCE PRKCZ PRMT1
PROM1 PTER PTX3 RAB11A RAB11FIP1 RAB8A RAF1 RAP1B RBP1 REN RGCC RHOA RIPK1 RNF111 RUNX3 SCN4A SDC1 SELENOS SEMA3C SERPINA5 SERPINB9 SERPINE1 SFTPA1 SFTPA2 SFTPB
SFTPD SGK1 SLC12A3 SLC17A3 SLC19A2 SLC19A3 SLC22A11 SLC22A2 SLC22A4 SLC22A6 SLC22A7 SLC22A8 SLC23A1 SLC28A3 SLC29A1 SLC29A2 SLC34A3 SLC47A1 SLC47A2 SLC4A1 SLC4A4 SLC5A2 SLC6A19 SLC9A1 SLC9A3
SMAD3 SMAD7 SNAI1 SNX6 SOCS1 SOCS3 SOX2 SP1 SPP1 SRC STAT1 STAT3 STIM1 STXBP2 TBC1D10A TBX3 TFF1 TFPI TGFA TGFB1 TGM2 TIMP1 TIMP3 TLR4 TLR9
TNF TNFAIP6 TNFRSF11B TNFRSF12A TNFRSF25 TNFSF12 TP53 TRADD TRAF2 TXNIP TYRO3 UBD UMOD UNC5B VAPB VCAM1 VDR VEGFA VHL VIM VIP VNN1 VTCN1 WASHC1 WNT4
XBP1 ZEB1 ZFYVE27

Gene set: tubular
